microRNA set: Intracranial hemorrhage hypertensive
Species: Homo sapiens
Database: miEAA, MNDR precursor

microRNAs (75):
hsa-mir-146b, hsa-mir-605, hsa-mir-34c, hsa-mir-141, hsa-mir-30d, hsa-mir-122, hsa-mir-574, hsa-mir-10a, hsa-mir-425, hsa-mir-542, hsa-mir-28, hsa-mir-375, hsa-mir-205, hsa-let-7d, hsa-mir-29b-1, hsa-mir-186, hsa-mir-10b, hsa-mir-197, hsa-mir-659, hsa-mir-106b, hsa-mir-30e, hsa-let-7f-2, hsa-mir-15a, hsa-mir-191, hsa-mir-522,
hsa-mir-766, hsa-mir-30c-2, hsa-mir-374b, hsa-mir-23a, hsa-mir-126, hsa-mir-518c, hsa-mir-29c, hsa-mir-369, hsa-mir-342, hsa-mir-223, hsa-mir-526b, hsa-mir-146a, hsa-mir-598, hsa-mir-19a, hsa-let-7e, hsa-mir-142, hsa-mir-221, hsa-mir-130a, hsa-mir-195, hsa-mir-99a, hsa-mir-671, hsa-mir-155, hsa-mir-374a, hsa-mir-95, hsa-let-7c,
hsa-mir-584, hsa-mir-423, hsa-mir-23b, hsa-mir-99b, hsa-mir-424, hsa-mir-22, hsa-mir-145, hsa-mir-454, hsa-mir-1225, hsa-mir-483, hsa-mir-545, hsa-mir-30b, hsa-mir-27a, hsa-mir-654, hsa-mir-151a, hsa-mir-21, hsa-mir-30a, hsa-mir-134, hsa-mir-874, hsa-mir-150, hsa-mir-296, hsa-mir-100, hsa-mir-211, hsa-mir-335, hsa-mir-1249
